Gene list: MP_INCREASED_GRANULOCYTE_NUMBER
Species: Mus musculus
Database: MSigDB 2026.2.Mm, Mammalian Phenotype Ontology
Description: greater than expected number of leukocytes that have abundant granules in the cytoplasm, including basophils, neutrophils, and eosinophils
Exact source: MP:0000322

Members (598):
Phyh, B4galt1, Popdc1, Cd300a, Slc35c1, Abhd10, Cldn9, Coasy, Ahcy, Lgals9, Stat1, Tmub2, Crebbp, Ociad1, Gpr137b, Sgce, Mmgt2, Ciz1, C5ar2, Pitx3, Smad3, Kras, Fndc9, Itgam, Gnai2,
Map3k14, Cyp1a1, Cd74, Csf1r, Herc6, Zfp36, Adora2a, Nexmif, Herc1, Tnfaip8, Cdh5, Btc, Arln, Slc11a1, Cdhr3, Ube2j2, Adgb, Gprc5c, Inpp5d, Adipor1, Brd9, Cimap1d, Slc7a7, Il2rb, Lair1,
Adgrl4, Socs3, Spink2, Prpf3, Id1, Ang, Il10, Sting1, Ptpn6, Xrcc5, Fam3d, Ikzf3, Syk, Ltbp3, Fbxw8, Ppp2r5c, Fam221a, Hprt1, Plac8, Jam3, Eps8l2, Auh, Cd209b, Eef1d, Il13,
Nlgn3, Foxn1, Cxcr2, Ehmt1, Sun1, Il4ra, Aars2, Bean1, Clca1, Ptpn11, Elfn2, Ace, Scarb2, Irak3, Peli1, Pik3r6, Hck, Gp9, Lta, Fbxo28, Clock, Pla2g5, Lmbr1l, Bcl6, Rag1,
Lbr, Rtp3, Tnip1, B4galnt2, Dph6, Pik3r5, Wnt4, C4b, Atp6v0d1, Spr, Lyn, Cilk1, Synpo2, Gata1, Prps1, Epg5, Cacybp, Ppp1r17, Dclre1c, Lpin3, Cabp1, Mllt10, Ash1l, Usp54, Cdh10,
Hapln3, Eng, Ccr4, Bahd1, Rgl1, Tm7sf2, Krt8, Sipa1, Prkdc, Kcne1, Col4a3, Clstn1, Rap1gap, Gcnt1, Prtn3, Ldb3, Kdm1a, Flt3, Eddm3b, Irf8, Fbxw2, Krt33b, Kmt2e, Smc5, Smpdl3b,
Sbf1, Galr1, Nalcn, Slc33a1, Ncoa2, Ace2, Ube2w, Rasal3, Kcnk13, Gm45837, Nckap1l, Prex1, Col17a1, Nav2, Twsg1, St6gal1, Tti2, Prkab1, Lcn2, Glrb, Cfhr1, Tagln2, Fas, Hirip3, Spink5,
Trim31, Raf1, Klhdc2, Rel, Timd6, Adtrp, Agtrap, Lepr, Sart1, Hnrnpd, G6pc3, Pkhd1l1, Cd1d1, Pan2, Stk4, Epdr1, Cd82, Tnfrsf1a, Hectd1, Ifng, Ptgdr2, Rft1, Col1a2, Zfp260, Pkd1,
Amelx, Tor3a, Mir223, Agr2, Tmem8b, Rnf168, Prkab2, C9orf72, Dsg3, Sec63, Lsm14a, Ramp1, Cimip2b, Man2b2, Tnfaip3, Pik3cd, Pias1, Nagk, Nfkbia, Fcgr3, Ifi44, Dido1, Atp7b, Ube2u, Thbs1,
Spz1, Hpse, Fbxo9, Dusp1, Lmod3, Defb3, Ikzf1, Zc3hav1l, Cdc42ep5, Clcn1, Ric8b, Cog6, Ugcg, Slc3a1, Map3k9, Ppp4c, Sftpd, Ier3, Duoxa2, Irf4, Setdb2, Impact, Smap1, Blnk, Nsun5,
Hook3, Zfp771, Dok7, Art1, Sh2b3, Acan, Pank3, Mefv, Nrxn1, Fbxl19, Kdm5a, Icam1, Iqce, Mpp1, Abcb1a, Tcim, Akna, Btg1, Dlgap2, Thop1, Nlrp3, Bcar3, Asah1, Itgal, Kif5c,
Chia1, Cxcl5, Relb, Lcn12, Mki67, Il1rl1, Npas2, Ldha, Dtnbp1, Fgfbp3, Dusp12, Morc3, Armc2, Psmb10, Bloc1s5, Foxp3, Fbxo36, Pilra, Cib2, Mysm1, Zbtb46, Timd2, Ccdc183, Notch3, Gsn,
Zfp474, Npm1, Adamdec1, Commd9, Spns3, Gcnt4, Ctu2, Macroh2a1, Sirt7, Plaat5, Tcirg1, Ppm1n, Pik3ap1, Ticam1, Nfatc2ip, Slfn2, Fzd9, Kit, Ctnnb1, Speg, Apof, Ccr3, Timp2, Tomm5, Pfkfb2,
Has1, Slc13a3, 3425401B19Rik, Nras, Ctse, Fut4, Timp1, Sos1, Gabarapl2, Spata2, Mxd1, Dcc, Ciao2b, Dach2, Nlrp1a, Unc13d, Spta1, Tor1b, Abcb4, Rac2, Mmp9, Herc4, Ly6a, Tbx20, Bmal1,
Il4, Cyp19a1, Ncam2, Bnc1, Phldb2, Pole4, Il6st, Diaph1, Dcaf15, Vtcn1, Pik3c2a, Tph2, Mrc1, Camsap3, Gfus, Gfi1b, Kitl, Cdc42, Nedd1, Abcc2, Col4a5, Zfp207, Rnf208, Limd1, Atp5mk,
Traf2, Ajuba, Irag1, Nedd4l, Alg1, Tcaim, Pou2af3, Opn3, Klhdc7b, Dpp4, Mapkapk2, Dock2, Metrn, Gmds, App, Mfsd1, C2cd3, Atn1, Hif1an, Cers1, Sgpl1, Zswim1, Zdhhc13, Ntrk1, Itgb2,
Adgre5, Jak2, C1qtnf7, Fnip1, Gpr17, Pou2af1, Spi1, Bod1, Lat, Tlx1, Saxo1, Adipor2, Itch, Inpp5k, Pik3cg, Elmod1, Nsg1, Bnip1, Npsr1, Gcsh, Il5, Hycc1, Selplg, Rab19, Zfp503,
Duox2, Bcr, Bcs1l, Fkbp5, Camp, Il10ra, Setx, Sdc4, Rnf19b, Il36rn, Brix1, Cyrib, Tmem219, Fbn1, Tpcn2, Spns2, Arhgap25, Ptprc, Il2ra, Rabgef1, Fes, Rela, Hddc2, Fhip1b, Lrrk1,
Cmklr1, Smoc1, Tmem121b, Sh3tc1, Bach2, Bok, Bckdha, Slc7a5, Ank1, Zfand2b, 1700016L21Rik, Trio, Abce1, Lage3, Vps33a, Boc, Nqo2, Rigi, Trex1, Gt(ROSA)26Sor, Serpine1, Rbp1, Csf2rb, Il2rg, Bscl2,
Nherf1, Siglecf, Chrna5, Tnfrsf11a, Ccr2, Rtraf, Rgs4, Nos3, Nfkb2, Trib1, Runx2, Fzd1, Neil2, Mgrn1, Crppa, Fam229b, Plau, Jak3, Treh, Sik3, Klk4, Plce1, Babam1, Stim1, Tent5a,
Ncoa5, Cldn3, Zfpm1, Fasl, Afap1l2, Apbb1ip, Fbxl18, Emc4, Upf3b, Stra6l, Usp16, Plcd1, Flt3l, Arhgap21, Ppp1r18, Ccl2, Hr, Kcnj9, Fam151b, Snd1, Abcg1, Sele, Rag2, Cxcl13, Tyro3,
Zfp398, Runx1, Usp21, Pdgfc, Emc8, Pbx4, Enpp3, Podxl2, Clec10a, Bcl2l11, Zc3h12c, Mllt6, Alox15, Dnaaf9, Ing4, Ifih1, Chordc1, Nkg7, Acer1, Tet2, Ppbp, Lama4, Ptch2, Mir142hg, Sirt1,
Otud6b, Aqp1, Wipf1, Kcnip1, Kbtbd3, Cish, Phf8, Yod1, Kmt2a, Il17b, Acoxl, Ubox5, Spred1, Shisa6, Nod2, Retnlb, Fancl, Cd59a, Tra2a, Clcnkb, Ache, Parp12, Csf1, Usp25, Esr2,
Zdhhc12, Plcl2, Lif, Zc3h12d, Zfp35, Selp, Rasgrp1, Pomt1, Rnf149, Acsm1, Gimap5, Wdr1, Sharpin, Gnpda1, Il13ra1, Tnf, Zrsr2, Sox21, Ppp2r1b, Was, Otud6a, Lgals3, Apex2
